# DNA 5'-adenosine monophosphate hydrolase activity

Organism: Canis lupus familiaris
Source: Gene Ontology annotations
Aspect: molecular function
Evidence codes: IBA biological aspect of ancestor; IEA electronic annotation

Catalysis of the reactions: a 5'-end adenosine-5'-diphospho-5'-2'-deoxyribonucleoside-DNA + H2O = a 5'-end 5'-phospho-2'-deoxyribonucleoside-DNA + AMP + 2 H+; and: a 5'-end adenosine-5'-diphospho-5'-ribonucleoside-2'-deoxyribonucleotide-DNA + H2O = a 5'-end 5'-phospho-ribonucleoside-2'-deoxyribonucleotide-DNA + AMP + 2 H+. Nucleophilic release of a covalently linked adenylate residue from a DNA strand, leaving a 5' phosphate terminus.

Genes annotated directly (1):
- APTX (aprataxin): enables, IEA; IBA

Identifier: GO:0033699
Synonyms: DNA 5'-adenylate hydrolase activity
Parent terms: is a pyrophosphatase activity
